Organism: Rattus norvegicus
Source: miEAA, GO Annotations indirect mature

microRNAs (6):
rno-miR-135a-5p, rno-miR-151-5p, rno-miR-26b-5p, rno-miR-29a-3p, rno-miR-29b-3p, rno-miR-29c-3p

microRNA set: regulation of cytosolic calcium ion concentration (GO:0051480)
